Sialic acid-binding immunoglobulin-like lectin 15 (SIGLEC15)
Therapeutic Target Database, clinical trial target

Gene: SIGLEC15
Synonyms: Siglec-15; SIGLEC15; CD33 antigen-like 3
Class: Immunoglobulin
Function: Binds sialylated glycoproteins.

Drugs by highest clinical status
Phase 2: NC318
